Cell type: Dendritic cell, Breast, Breast Cancer
Species: Homo sapiens
Database: CellMarker 2.0
Cell Ontology: CL:0000451
Papers: Coagulation factor V is a marker of tumor-infiltrating immune cells in breast cancer. Oncoimmunology 2021 (PMID 33457104)
Tissue: Breast
Condition: Breast Cancer

Marker genes (7):
- CD1C (CD1c molecule): experiment (PMID 33457104)
- HLA-DPA1 (major histocompatibility complex, class II, DP alpha 1): experiment (PMID 33457104)
- HLA-DPB1 (major histocompatibility complex, class II, DP beta 1): experiment (PMID 33457104)
- HLA-DQB1 (major histocompatibility complex, class II, DQ beta 1): experiment (PMID 33457104)
- HLA-DRA (major histocompatibility complex, class II, DR alpha): experiment (PMID 33457104)
- ITGAX (integrin subunit alpha X): experiment (PMID 33457104)
- NRP1 (neuropilin 1): experiment (PMID 33457104)
